Cell type: Fibroblast, Intrahepatic cholangio
Species: Homo sapiens
Database: CellMarker 2.0
Cell Ontology: CL:0000057
Papers: Identification of Four Immune Subtypes Characterized by Distinct Composition and Functions of Tumor Microenvironment in Intrahepatic Cholangiocarcinoma. Hepatology (Baltimore, Md.) 2019 (PMID 31875970)
Tissue: Intrahepatic cholangio
Condition: normal

Marker genes (1):
- αSMA: experiment (PMID 31875970)
